# Colchicine

Organism: Homo sapiens
Source: Harmonizome dataset DrugBank Drug Targets
Set type: drug
Association: protein-drug associations by manual literature curation
Measurement: association by literature curation

An alkaloid that is a carbotricyclic compound comprising 5,6,7,9-tetrahydrobenzo[a]heptalene having four methoxy substituents at the 1-, 2-, 3- and 10-positions as well as an oxo group at the 9-position and an acetamido group at the 7-position. It has been isolated from the plants belonging to genus Colchicum. (Chemical Entities of Biological Interest Ontology, CHEBI_23359)

Genes (7):
- CYP2E1 (cytochrome P450 family 2 subfamily E member 1)
- ABCB4 (ATP binding cassette subfamily B member 4)
- SLC22A3 (solute carrier family 22 member 3)
- TUBB (tubulin beta class I)
- TUBB1 (tubulin beta 1 class VI)
- CYP2B6 (cytochrome P450 family 2 subfamily B member 6)
- ABCC1 (ATP binding cassette subfamily C member 1 (ABCC1 blood group))

Link: http://www.drugbank.ca/drugs/DB01394
